Immune reconstitution syndrome
Homo sapiens, DisGeNET, all sources

UMLS: C1096197
Class: Disease or Syndrome

Score below 0.1, mostly text-mined (7):
- CRP (C-reactive protein)
- IL18 (interleukin 18)
- SLC11A1 (solute carrier family 11 member 1)
- TNF (tumor necrosis factor)
- VDR (vitamin D receptor)
- RHOF (ras homolog family member F, filopodia associated)
- RNF34 (ring finger protein 34)
